Organism: Mus musculus
Source: Gene Ontology annotations
Aspect: biological process
Evidence codes: IMP mutant phenotype

Genes annotated directly (1):
- Fabp1 (fatty acid binding protein 1, liver): acts upstream of or within, IMP (occurs in enterocyte; has input monoacylglycerol) PMID:21350192

Further genes annotated to more specific terms (33):
Acsl1, Acsl4, Acsl6, Agmo, Agpat2, Awat2, Dgat1, Dgat2, Dgat2l6, Fabp2, Gk, Gpam, Gpat2, Gpat3, Gpat4, Kat5, Lpgat1, Lpin1, Lpin2, Lpin3, Lpl, Mogat1, Mogat2, Pla2g15, Pla2g4a,
Plce1, Plpp1, Pnpla2, Pnpla3, Scp2, Sirt1, Tmem68, Tmx1

GO term: acylglycerol biosynthetic process
The chemical reactions and pathways resulting in the formation of acylglycerol, any mono-, di- or triester of glycerol with (one or more) fatty acids.
Identifier: GO:0046463
Synonyms: acylglycerol anabolism; acylglycerol biosynthesis; acylglycerol formation; acylglycerol synthesis
Parent terms: is a acylglycerol metabolic process; is a glycerolipid biosynthetic process; is a neutral lipid biosynthetic process
Child terms with annotated genes: monoacylglycerol biosynthetic process (6); diacylglycerol biosynthetic process (8); triglyceride biosynthetic process (27)
